Cell type: Cell cycling cells, Breast
Species: Homo sapiens
Database: singleCellBase
Papers: A Targetable EGFR-Dependent Tumor-Initiating Program in Breast Cancer
Tissue: Breast

Markers, PMID 29091754 (4):
- AURKA (aurora kinase A)
- AURKB (aurora kinase B)
- MKI67 (marker of proliferation Ki-67)
- PLK1 (polo like kinase 1)
